# Na+/Cl- dependent neurotransmitter transporters

Organism: Homo sapiens
Source: Harmonizome dataset Reactome Pathways 2024
Set type: pathway
Association: protein-pathway associations from curated pathways
Measurement: association by literature curation

Genes (19):
- SLC18A1 (solute carrier family 18 member A1)
- SLC18A2 (solute carrier family 18 member A2)
- SLC22A1 (solute carrier family 22 member 1)
- SLC22A2 (solute carrier family 22 member 2)
- SLC6A1 (solute carrier family 6 member 1)
- SLC6A11 (solute carrier family 6 member 11)
- SLC6A12 (solute carrier family 6 member 12)
- SLC6A13 (solute carrier family 6 member 13)
- SLC6A14 (solute carrier family 6 member 14)
- SLC6A15 (solute carrier family 6 member 15)
- SLC6A18 (solute carrier family 6 member 18)
- SLC6A19 (solute carrier family 6 member 19)
- SLC6A2 (solute carrier family 6 member 2)
- SLC6A20 (solute carrier family 6 member 20)
- SLC6A3 (solute carrier family 6 member 3)
- SLC6A5 (solute carrier family 6 member 5)
- SLC6A6 (solute carrier family 6 member 6)
- SLC6A7 (solute carrier family 6 member 7)
- SLC6A9 (solute carrier family 6 member 9)

Link: https://reactome.org/PathwayBrowser/#/R-HSA-442660
